glycoprotein Ib-IX-V complex
Canis lupus familiaris, Gene Ontology annotations

A transmembrane signaling receptor complex found exclusively on platelets. Involved in haemostasis and thrombosis where it aids blood coagulation.

Identifier: GO:1990779
Synonyms: CD42; GPIb-IX-V complex; GPIb-V-IX complex
Parent terms: is a glycoprotein complex; is a plasma membrane signaling receptor complex
Aspect: cellular component
Evidence codes: IEA electronic annotation

Genes annotated directly (1):
- GP9 (glycoprotein IX platelet): part of, IEA
